tubulinopathy
Mus musculus, Rat Genome Database disease ontology annotations

A congenital nervous system abnormality characterized by complex cortical malformations including in most cases dysmorphic basal ganglia that has material basis in mutation in one or more of the tubulin genes.

Identifier: DOID:0112227
Parent terms: is a autosomal genetic disease; is a congenital nervous system abnormality
Evidence codes: IAGP association of genotype and phenotype; ISO sequence orthology

Genes annotated directly (2):
- Tuba1a (tubulin, alpha 1A): IAGP from MouseDO; ISO from ClinVar PMID:18414213
- Tubb2b (tubulin, beta 2B class IIB): ISO from ClinVar PMID:28492532
